Relations of Homo sapiens SERPINA1 in MSigDB transcription factor motif sets, through Pathway Commons

SERPINA1 has its expression controlled by DBP; FOXA1 [PMID 2786140].